Zika virus: curated Gene Ontology annotations
Source: UniProt-GOA
Evidence codes: EXP inferred from experiment; IDA direct assay; IPI physical interaction; ISS sequence or structural similarity

extracellular region (cellular component, GO:0005576)
- Q32ZE1 (Genome polyprotein): located in, ISS

host cell cytoplasm (cellular component, GO:0030430)
- P0DXN9 (uORF protein): located in, EXP PMID:39394194
- Q32ZE1: is active in, IDA PMID:39145933; located in, EXP PMID:37478852; located in, EXP PMID:32150556

host cell endoplasmic reticulum membrane (cellular component, GO:0044167)
- Q32ZE1: located in, ISS

host cell nucleus (cellular component, GO:0042025)
- Q32ZE1: located in, EXP PMID:31690057; located in, EXP PMID:31090058; located in, EXP PMID:27212660

virion membrane (cellular component, GO:0055036)
- Q32ZE1: located in, ISS

symbiont-mediated suppression of host interferon-mediated signaling pathway (biological process, GO:0140886)
- Q32ZE1: involved in, IDA PMID:39145933

5'-3' RNA polymerase activity (molecular function, GO:0034062)
- Q32ZE1: enables, EXP PMID:31090058

ATP hydrolysis activity (molecular function, GO:0016887)
- Q32ZE1: enables, ISS

identical protein binding (molecular function, GO:0042802)
- Q32ZE1: enables, IPI with UniProtKB:Q32ZE1-PRO_0000435835 PMID:27455458

lipid binding (molecular function, GO:0008289)
- Q32ZE1: enables, EXP (has input ChEBI:52360; has input ChEBI:60568; has input ChEBI:8984) PMID:25286855

protein binding (molecular function, GO:0005515)
- Q32ZE1: enables, IPI with UniProtKB:Q9Y6A9 PMID:29593046

protein-macromolecule adaptor activity (molecular function, GO:0030674)
- Q32ZE1: enables, IDA (part of symbiont-mediated suppression of host interferon-mediated signaling pathway; occurs in host cell cytoplasm; has input UniProtKB:P52630) PMID:39145933
